Organism: Homo sapiens
Source: Harmonizome dataset GO Biological Process Annotations 2023
Set type: biological process
Association: gene-biological process associations from curated gene annotations
Measurement: association by literature curation

Genes (11):
GDF6, GDF5, SOX9, SOX6, BMPR1B, LOXL2, PKDCC, HOXA11, ZBTB16, ACVRL1, SOX5

Gene list: positive regulation of chondrocyte differentiation
Any process that activates or increases the frequency, rate or extent of chondrocyte differentiation. (Gene Ontology, GO_0032332)
Link: http://amigo.geneontology.org/amigo/term/GO_0032332
